Organism: Homo sapiens
Source: TransmiR v3, ChIP-seq

Level 1: binding at a predicted promoter (17):
- hsa-mir-12136
- hsa-mir-1302-10
- hsa-mir-1302-3
- hsa-mir-2467
- hsa-mir-4440
- hsa-mir-4441
- hsa-mir-4485
- hsa-mir-4503
- hsa-mir-4728
- hsa-mir-4793
- hsa-mir-5093
- hsa-mir-558
- hsa-mir-6741
- hsa-mir-6753
- hsa-mir-6851
- hsa-mir-6859-2
- hsa-mir-7-3

Level 2: binding at a promoter supported by high-throughput data (27):
- hsa-mir-1226
- hsa-mir-1253
- hsa-mir-1278
- hsa-mir-1292
- hsa-mir-1914
- hsa-mir-2909
- hsa-mir-3115
- hsa-mir-3651
- hsa-mir-3680-1
- hsa-mir-4438
- hsa-mir-4448
- hsa-mir-4644
- hsa-mir-4727
- hsa-mir-5000
- hsa-mir-5001
- hsa-mir-5009
- hsa-mir-5089
- hsa-mir-5094
- hsa-mir-591
- hsa-mir-6125
- hsa-mir-647
- hsa-mir-6766
- hsa-mir-6809
- hsa-mir-6859-3
- hsa-mir-6862-1
- hsa-mir-6866
- hsa-mir-762

Transcription factor: ZNF414 (zinc finger protein 414)
